response to amino acid
Sus scrofa, Gene Ontology annotations

Any process that results in a change in state or activity of a cell or an organism (in terms of movement, secretion, enzyme production, gene expression, etc.) as a result of an amino acid stimulus. An amino acid is a carboxylic acids containing one or more amino groups.

Identifier: GO:0043200
Synonyms: response to amino acid stimulus
Parent terms: is a response to acid chemical
Child terms with annotated genes: response to L-leucine (12); cellular response to amino acid stimulus (44); response to L-glutamate (1); response to L-arginine (3); response to methionine (3); response to glycine (1)
Aspect: biological process
Evidence codes: IEA electronic annotation

Genes annotated directly: involved in, IEA (5):
RRAGC, MEAK7, RRAGD, LOC100525376, MTOR

Further genes annotated to more specific terms (44):
CAPN2, MIR545, GLRA1, CUL3, A0A5G2Q9Z5, EP300, MIR421, GRIN1, CASTOR2, NEURL1, SESN3, RRAGA, MIR455, LAMTOR4, TMBIM6, LAMTOR1, UBR2, RBX1, SPAAR, RPTOR, LAMTOR5, CASTOR1, ATP6V1A, IPO5, CPEB3,
SH3BP4, LAMTOR3, UBR1, SESN2, MIR95, INS, SLC38A9, STAMBPL1, SESN1, MAT2A, LARS1, MIR224, LAMTOR2, GLRA2, KLHL22, ATP6V0D1, MIR342, RRAGB, SAMTOR
